Organism: Saccharomyces cerevisiae S288C
Source: Gene Ontology annotations
Aspect: cellular component
Evidence codes: IBA biological aspect of ancestor; IDA direct assay; IEA electronic annotation; NAS non-traceable author statement

Genes annotated directly (70):
- AXL2 (Axl2p): located in, IDA PMID:8846915
- BEM1 (phosphatidylinositol-3-phosphate-binding protein BEM1): located in, IDA PMID:11927541; NAS PMID:19013066; IDA PMID:9128251
- BEM2 (GTPase-activating protein BEM2): located in, IDA PMID:17914457
- BEM3 (GTPase-activating protein BEM3): located in, IDA PMID:17914457
- BNI1 (formin BNI1): located in, IDA PMID:11154270; IEA
- BNI4 (Bni4p): located in, IDA PMID:15470103; IDA PMID:15901837
- BUD14 (protein phosphatase regulator BUD14): located in, IDA PMID:11452010; IDA PMID:16107882
- BUD2 (GTPase-activating protein BUD2): located in, IDA PMID:10444589
- BUD5 (Ras family guanine nucleotide exchange factor BUD5): located in, IDA PMID:11313501
- BUD6 (formin-mediated actin nucleation enhancer): located in, IDA PMID:11071900; IDA PMID:9247651
- BUD8 (Bud8p): located in, IDA PMID:11514631
- CAP1 (Cap1p): located in, IDA PMID:1315784
- CAP2 (F-actin-capping protein subunit beta): located in, IDA PMID:1315784
- CBK1 (serine/threonine protein kinase CBK1): located in, IDA PMID:10970846
- CDC24 (Rho family guanine nucleotide exchange factor CDC24): located in, IDA PMID:10655592; NAS PMID:19013066
- CDC42 (Rho family GTPase CDC42): located in, IDA PMID:12455994; IDA PMID:8167411
- CHS3 (chitin synthase CHS3): located in, IDA PMID:15470103; IDA PMID:8909536; IDA PMID:9008706
- CLA4 (serine/threonine protein kinase CLA4): located in, NAS PMID:19013066
- CMD1 (calmodulin): located in, IDA PMID:1639847
- CRH1 (transglycosylase): located in, IDA PMID:10757808
- EXO70 (GTP-Rho binding exocyst subunit EXO70): located in, IDA PMID:18195105
- EXO84 (exocyst subunit EXO84): located in, IDA PMID:10438536
- GIC1 (Gic1p): located in, IDA PMID:9367979; IDA PMID:9367980
- GIC2 (Gic2p): located in, IDA PMID:9367980
- GLC7 (type 1 serine/threonine-protein phosphatase catalytic subunit GLC7): located in, IDA PMID:16107882
- GYL1 (Gyl1p): located in, IDA PMID:15331637
- GYP5 (GTPase-activating protein GYP5): located in, IDA PMID:15331637
- HYM1 (Hym1p): located in, IDA PMID:12972564
- KCC4 (serine/threonine protein kinase): located in, IDA PMID:15901837
- KIC1 (putative serine/threonine protein kinase KIC1): located in, IDA PMID:12972564
- LRG1 (GTPase-activating protein LRG1): located in, IDA PMID:11447600
- MLC2 (Mlc2p): located in, IDA PMID:15210731
- MMR1 (Mmr1p): located in, IDA PMID:13679573
- MSB3 (Rab GTPase-activating protein MSB3): located in, IDA PMID:10679030; IEA
- MSB4 (Rab GTPase-activating protein MSB4): located in, IDA PMID:10679030; IEA
- MYO1 (myosin 1): located in, IDA PMID:9732290
- MYO2 (myosin 2): located in, IDA PMID:8188749
- PCL1 (Pcl1p): located in, IDA PMID:14688790; IEA
- PCL2 (cyclin PCL2): located in, IDA PMID:14688790; IEA
- PCL9 (Pcl9p): located in, IDA PMID:17853895; IEA
- PEA2 (Pea2p): located in, IDA (existence overlaps mitotic G1 phase) PMID:8909546
- PXL1 (Pxl1p): located in, IDA PMID:14767053
- RHO1 (Rho family GTPase RHO1): located in, IDA PMID:8195291
- RHO4 (Rho family GTPase RHO4): located in, IDA PMID:18417612
- ROM2 (Rho family guanine nucleotide exchange factor ROM2): located in, IDA PMID:9348527
- RPG1 (translation initiation factor eIF3 core subunit a): located in, IDA PMID:11302750
- RSR1 (Ras family GTPase RSR1): located in, IDA PMID:12058023
- SEC15 (Rab GTPase-binding exocyst subunit SEC15): located in, IDA PMID:16478783
- SEC3 (GTP-Rho binding exocyst subunit SEC3): located in, IDA PMID:11595741; IDA PMID:9491896
- SEC4 (Rab family GTPase SEC4): located in, IDA PMID:9128251
- SEC5 (exocyst subunit SEC5): located in, IDA PMID:11595741
- SEC8 (exocyst subunit SEC8): located in, IDA PMID:9491896
- SKG1 (Skg1p): located in, IDA PMID:15645486
- SKG6 (Skg6p): located in, IDA PMID:16314687
- SKT5 (Skt5p): located in, IDA PMID:15470103
- SLA2 (Sla2p): located in, IDA PMID:11302750
- SMI1 (Smi1p): located in, IDA PMID:10206705
- SMY1 (Smy1p): located in, IDA PMID:8188749
- SOG2 (Sog2p): located in, IDA PMID:12972564
- SPA2 (Spa2p): is active in, IBA | located in, IDA PMID:9214378
- SPH1 (Sph1p): is active in, IBA | located in, IDA PMID:9214378; IDA PMID:9443897
- SSK2 (mitogen-activated protein kinase kinase kinase SSK2): located in, IDA PMID:12857882
- STE20 (mitogen-activated protein kinase kinase kinase kinase STE20): located in, IDA PMID:9003780
- TAO3 (Tao3p): located in, IDA PMID:11854408
- TOS2 (Tos2p): located in, IDA PMID:11489916
- TUS1 (Rho family guanine nucleotide exchange factor TUS1): located in, IDA PMID:18256282
- UBP5 (putative ubiquitin-specific protease UBP5): located in, IDA PMID:17145966
- VRP1 (Vrp1p): located in, IDA PMID:9412475
- YPT11 (Rab family GTPase YPT11): located in, IDA PMID:12391144
- ZDS1 (Zds1p): located in, IDA PMID:8816439

Complexes and other annotated entities (3):
- CLA4-BEM1-CDC24 polarity complex: located in, NAS PMID:19013066
- PCL9-PHO85 kinase complex: located in, IDA PMID:17853895
- BUD14-GLC7 phosphatase complex: located in, IDA PMID:16107882

GO term: incipient cellular bud site
The portion of the budding yeast plasma membrane where a daughter cell will emerge. The yeast marks this spot with bud-site selection proteins before bud emergence occurs. Actin is polarized to this spot just prior to and during bud emergence.
Identifier: GO:0000131
Parent terms: is a site of polarized growth
